# vascular endothelial growth factor production

Organism: Mus musculus
Source: Gene Ontology annotations
Aspect: biological process
Evidence codes: IEA electronic annotation; ISO sequence orthology; ISS sequence or structural similarity

The appearance of vascular endothelial growth factor production due to biosynthesis or secretion following a cellular stimulus, resulting in an increase in its intracellular or extracellular levels.

Genes annotated directly (6):
- Tnf (tumor necrosis factor): involved in, ISS; IEA; ISO
- Il6ra (interleukin 6 receptor, alpha): involved in, ISS; ISO
- Il1b (interleukin 1 beta): involved in, ISS; IEA; ISO
- Hif1a (hypoxia inducible factor 1, alpha subunit): involved in, IEA; ISO
- Il6 (interleukin 6): involved in, ISS; ISO
- Adamts3 (ADAM metallopeptidase with thrombospondin type 1 motif 3): involved in, ISO

Identifier: GO:0010573
Synonyms: VEGF production
Parent terms: is a cytokine production
